Set: negative regulation of appetite
Species: Homo sapiens
Database: Harmonizome dataset GO Biological Process Annotations 2023
Description: Any process that reduces appetite. (Gene Ontology, GO_0032099)
Link: http://amigo.geneontology.org/amigo/term/GO_0032099
Set type: biological process
Association: gene-biological process associations from curated gene annotations
Measurement: association by literature curation

Genes (8):
BBS2 BBS4 CARTPT LEP MKKS NENF PPARA SPX
